Kinase: PRKCE (protein kinase C epsilon)
Species: Homo sapiens
Database: KEA3, ARCHS4.coexp library
Content: genes co-expressed with the kinase across public RNA-seq samples

Co-expressed genes (300):
TCEAL6 SYN2 GPR158 KCNS2 GABRB2 NXPH3 CNTN1 RAP1GAP AKAP11 CLIP3 SLC17A7 MAP2 ARNT2 GRIN2B KCTD16 MBP LMTK1 KCNS1 RGS7 KCNT1 FAM163B TMEM59L SMIM10L2A STXBP5L RIMS1
SLC4A10 SNPH GOLGA7B NRXN2 DIRAS1 RBFOX1 DNAJC6 GRIN2A PI4KA RAB6B ZBTB18 SLC22A17 DLG4 PSD RUNDC3A KIF1B SCAMP5 ATP2B3 TEF PPFIA3 KCNC1 BCL2L2 SYNGR1 NAP1L2 CADM3
KCNC3 PPP3R1 PIP5K1C IQSEC2 FAM131B CDK5R2 KIF5A CLSTN3 PDZD4 SEPTIN4 DLGAP1 CAMK2N1 HCN2 PHF24 OLFM1 PREPL ABR MCF2L PHYHIP DLG2 SLC6A17 NDRG2 LYNX1 NRGN PRRT1
PNMA8B PRKAR1B GABRG2 KCNB1 MAPT KLC2 ADAM22 UNC80 CLSTN1 KCNH3 ATRNL1 SH3GL2 RASGRF1 MPPED1 TTBK1 KCNQ2 SYT7 SHC3 VSNL1 TMEM151B PKD1 MGAT5B ADAM11 DOC2A HPCAL4
GALNT9 MAP1A PPP3CB ATP9A MYO5A ARHGEF25 PSD3 JPH3 JPH4 SEPTIN5 PDE2A CDK14 SPTAN1 SLC6A1 TMOD2 LGI3 RPH3A UNC13A TOM1L2 ADGRL1 CACNB4 APBB1 KIF1A IDS BRSK1
CALM1 PTPRT SYP PACSIN1 RAB3C GABRA1 SYT11 NPTX1 DNM1 LRTM2 MAPK8IP2 KIAA0513 ADAM23 ASPNAT DYNC1I1 MAPK8IP3 PRKCG DDN SCN1B YWHAG SCN2B LMTK3 RCAN2 DCLK1 KCNA1
GABRA4 CAMKK2 RIMS3 EPB41L1 SULT4A1 KCNMA1 KCNQ5 PPP2R2C SLC8A2 RAPGEF5 FRMPD4 CPLX2 KCNC2 MAPRE3 SRCIN1 STX1B SPTBN2 PDXP PRRT2 SCN2A RASGRF2 ATP1A3 LONRF2 BSN FBXO41
CA11 GABBR1 B3GAT1 FAM168A SNAP91 CBX7 SNCB KCNJ9 ADGRB2 HSPA12A KIF3C CEND1 NMNAT2 KCNA2 DUSP8 CAMK2B DOCK3 ANK2 KIAA1549L TMEM130 CABP1 ATP2B2 CLCN4 STMN3 YWHAH
CHN1 STXBP1 KALRN ST8SIA3 GABRD MAP3K10 ATP8A1 GABBR2 PLCB1 TPPP CACNG3 SLC25A23 GRIN2C SV2B APBA1 NPTXR PIANP CAMKK1 CASP9 CPLX1 SPTBN4 RAB3A RIMS4 SNAP25 THRA
DIRAS2 CHRM1 PEX5L SCN8A AK5 APLP1 CDH22 ARHGEF4 PPFIA4 FAIM2 ARHGDIG ATP1B1 CREG2 IQSEC3 NDRG4 RNF112 PNMA2 OSBPL1A CHD5 SYN1 OPCML PITPNM3 ARHGEF9 NGEF ADCY1
TUBB4A SV2A GDI1 KNDC1 DNAJB2 GRIN1 NBPF10 CDK5R1 CNTNAP1 NCDN MAPK8IP1 ZNF365 SHANK1 VAMP2 ANKRD24 PRKCB STX1A GAS7 SEPTIN3 UNC5A CHST1 GRM5 NAPB BRSK2 SYT1
CAMK1D RAPGEF4 ABCA2 GNAO1 PRKCZ MTURN KBTBD11 NYAP1 TMEM151A CADM2 FBXL16 CNKSR2 ATP6V0A1 CAMK2A RGS7BP NSF NFASC SLC12A5 HPCA NCS1 RBFOX3 KCNJ4 CALM3 AGAP2 CTNND2
